# Long QT syndrome 8

Organism: Homo sapiens
Source: Enrichr library Rare Diseases AutoRIF ARCHS4 Predictions
Set type: genes associated with a disease
Resource: https://amp.pharm.mssm.edu/geneshot/

Genes (200):
SLC41A1 HSPB3 PRKAG3 ENO3 TMOD4 MYOM3 MYOM2 TXLNB DMD MYH7 HSPB6 MAP1A TECRL TNNC1 PPP2R3A TRIM54 RBM24 ANKRD23 RTN2 FBP2 RPL3L USP13 NT5C1A SPHKAP PPP1R3A
RPL7P3 KIF1B HJV SYNPO MYF6 SEMA6C CACNB1 SCN1B SGCA SNTA1 LDB3 PFKM LRRC39 CLIC5 PPP1R12B POPDC1 OBSCN DUSP26 FHOD3 ABLIM2 PEBP4 PDE4DIP DES CORO6 ALPK3
SHISA4 MB RCAN2 CACNA2D1 MYOT HSPB7 ACTA1 MYOZ1 FHL1 ZBTB47 TNNT1 FBXO40 C10orf71 ATP1A2 MYLK3 FITM1 JPH2 PTP4A3 CSRP3 SMPX POPDC2 LRRC14B NEB ATP2A2 STYXL2
NDRG2 RP11-766F14.2 CFL2 ART3 ADSS1 FABP3 KLHL31 HSPB8 SYNPO2L BIN1 NRAP FYCO1 ADCY5 CACNA1C NFASC SYNM CH17-472G23.4 TNNT3 ASB15 TRDN GPD1L DHRS7C SPEG PDLIM3 SLN
SCN4A COX6A2 PLPP7 TNNI2 AMPD1 TCAP SMTNL1 LRRC2 SMYD1 AC013461.1 SMTNL2 KCNJ12 CAMK2B TOM1L2 ASB2 SH3BGR CAP2 ACTN2 PPFIA4 CAVIN4 CACNG1 MAPT NEBL SRL ATP2A1
ASB10 MYOM1 CKM MYL3 ZYG11B MYBPC2 MYADML2 MYBPC1 MYO18B PGAM2 COQ8A CLCN4 KLHL41 HRC PLN TNNC2 MYL1 SLC25A4 LMOD2 AKAP6 CASQ1 PERM1 NDRG4 PYGM ASB11
SORBS1 MAP4 SMCO1 MRAS MYLK2 SORBS2 RYR2 CKMT2 ARPP21 TPM2 RBFOX1 APOBEC2 KALRN MYH2 NCAM1 PDLIM5 MLIP HSPB2-C11orf52 CASQ2 UNC45B NEXN MYPN PKIA TTN PPP1R3C
SRPK3 CA3 ADPRHL1 FXYD1 TACC2 SYPL2 KLHL38 CTNNA3 CMYA5 MYOZ2 SGCG DCAF6 DTNA CAND2 XIRP1 MYZAP TMEM38A XIRP2 HHATL SVIL KBTBD12 ITGA7 GNAO1 NPY6RP TNNI1
